PD011740
Homo sapiens, Probes & Drugs

Targets (11):
- ALDH1A1 (aldehyde dehydrogenase 1 family member A1): biochemical pActivity 4.55
- FBXO3 (F-box protein 3): biochemical pActivity 4.9
- FFP: biochemical pActivity 5.3
- GAA (alpha glucosidase): biochemical pActivity 4.55
- KDM4E (lysine demethylase 4E): biochemical pActivity 4.8
- KMT2A (lysine methyltransferase 2A): biochemical pActivity 4.47
- LMNA (lamin A/C): biochemical pActivity 4.85
- MAPT (microtubule associated protein tau): biochemical pActivity 4.82
- MEN1 (menin 1): biochemical pActivity 4.47
- RORC (RAR related orphan receptor C): biochemical pActivity 4.68
- TGR: biochemical pActivity 5.45
